GO0006208 pyrimidine base catabolic process
Mus musculus, miEAA, miRWalk GO mature

microRNAs (8):
mmu-miR-17-5p, mmu-miR-19b-3p, mmu-miR-301b-3p, mmu-miR-324-3p, mmu-miR-340-5p, mmu-miR-362-5p, mmu-miR-425-5p, mmu-miR-541-5p
